Disease: restrictive dermopathy 2
Species: Rattus norvegicus
Database: Alliance of Genome Resources disease annotations
Description: A restrictive dermopathy that has material basis in heterozygous mutation in the LMNA gene on chromosome 1q22.
Identifier: DOID:0070370
Synonyms: lethal restrictive dermopathy 2; RSDM2
Parent terms: is a restrictive dermopathy
Evidence codes: IEA electronic annotation

Associated genes (1):
- Lmna (lamin A/C): implicated via orthology, IEA based on LMNA (Hsa)
